Relations of Homo sapiens HNRNPF in curated interaction databases, through Pathway Commons

HNRNPF interacts with AAR2 (BioGRID) [PMID 28515276]; ABCA10 (HPRD) [PMID 11003644]; ABCA9 (HPRD) [PMID 9858532, 11003644]; ABCF3 (BioGRID) [PMID 22863883]; ACE2 (BioGRID) [PMID 36057605]; ACLY (BioGRID) [PMID 35831314]; ACOX1 (IntAct/BioGRID) [PMID 28514442]; ACTB (BioGRID) [PMID 35831314]; ACTC1 (BioGRID) [PMID 30890647]; ACTR3 (BioGRID) [PMID 22863883]; ADRB2 (BioGRID) [PMID 23798571]; ADRM1 (BioGRID) [PMID 35831314]; AGO1 (IntAct/BioGRID) [PMID 17932509]; AGO2 (IntAct/BioGRID) [PMID 17932509]; AGR2 (BioGRID) [PMID 30575818]; AHCY (IntAct) [PMID 28877994]; AIFM1 (BioGRID) [PMID 35831314]; AIMP2 (BioGRID) [PMID 35546148]; AIRE (BioGRID) [PMID 27365398]; AKIRIN1 (BioGRID) [PMID 34711951]; AKIRIN2 (IntAct/BioGRID) [PMID 32296183]; ALG9 (BioGRID) [PMID 26344197]; AMMECR1 (IntAct/BioGRID) [PMID 28514442, 33961781]; ANGEL2 (IntAct/BioGRID) [PMID 28514442, 33961781]; ANKMY2 (BioGRID) [PMID 26344197].
HNRNPF interacts with ANLN (BioGRID) [PMID 31586073]; APEX1 (BioGRID) [PMID 28986522]; APOBEC1 (IntAct/BioGRID) [PMID 32296183]; AR (BioGRID) [PMID 35785414]; ARAF (BioGRID) [PMID 29777862]; ARFGEF2 (BioGRID) [PMID 35831314]; ARHGEF39 (BioGRID) [PMID 33961781]; ARIH2 (BioGRID) [PMID 31253590]; ARRB2 (IntAct/BioGRID) [PMID 17620599]; ASAH1 (BioGRID) [PMID 35831314]; ASH2L (DIP/BioGRID) [PMID 23995757, 35831314]; ASXL1 (BioGRID) [PMID 36180891]; ASXL2 (BioGRID) [PMID 36180891]; ATF1 (BioGRID) [PMID 25192599, 29884807]; ATN1 (IntAct/BioGRID) [PMID 32296183]; ATP23 (IntAct/BioGRID) [PMID 32296183]; AURKA (BioGRID) [PMID 28218735]; AURKB (BioGRID) [PMID 31586073]; BAG1 (BioGRID) [PMID 34428256]; BAP1 (BioGRID) [PMID 35446349]; BASP1 (BioGRID) [PMID 26344197]; BBS2 (IntAct/BioGRID) [PMID 32296183]; BCOR (IntAct/BioGRID) [PMID 27505670]; BIRC3 (BioGRID) [PMID 30948266]; BMI1 (IntAct/BioGRID) [PMID 34316702].
HNRNPF interacts with BRCA1 (BioGRID) [PMID 26831064]; BRD4 (BioGRID) [PMID 31239290, 35987950]; BRD7 (BioGRID) [PMID 30940648]; BTF3 (BioGRID) [PMID 33644029]; BTRC (BioGRID) [PMID 36199071]; BZW1 (BioGRID) [PMID 35831314]; C10orf55 (IntAct/BioGRID) [PMID 32296183]; C1QBP (IntAct/BioGRID) [PMID 30021884]; C1orf94 (IntAct/BioGRID) [PMID 25416956, 32296183]; CAND1 (IntAct/BioGRID) [PMID 21145461]; CAP1 (BioGRID) [PMID 35831314]; CAPZB (BioGRID) [PMID 35271311, 35831314]; CARM1 (BioGRID) [PMID 35831314]; CCAR2 (BioGRID) [PMID 32152128]; CCDC33 (BioGRID) [PMID 21516116, 25416956, 32296183]; CCDC6 (BioGRID) [PMID 35831314]; CCDC8 (BioGRID) [PMID 24711643]; CCNF (BioGRID) [PMID 33729478, 36114006]; CCNH (BioGRID) [PMID 26344197]; CDC20 (BioGRID) [PMID 23443559]; CDC5L (IntAct/BioGRID) [PMID 20467437]; CDC73 (BioGRID) [PMID 27462432]; CDCA5 (BioGRID) [PMID 31010829]; CDK2 (BioGRID) [PMID 21319273]; CDK7 (BioGRID) [PMID 26344197].
HNRNPF interacts with CDK8 (IntAct/BioGRID) [PMID 23602568]; CDKN2AIP (IntAct/BioGRID) [PMID 28514442]; CELF1 (BioGRID) [PMID 29395067]; CENATAC (BioGRID) [PMID 26627737]; CEP135 (IntAct) [PMID 35709258]; CEP250 (BioGRID) [PMID 23443559]; CFTR (IntAct) [PMID 29924966, 31324722, 36012204]; CHD3 (BioGRID) [PMID 28977666]; CHD4 (BioGRID) [PMID 28977666]; CHMP4B (BioGRID) [PMID 31586073]; CHMP4C (BioGRID) [PMID 31586073]; CIC (BioGRID) [PMID 29844126]; CIT (BioGRID) [PMID 31586073]; CLK2 (BioGRID) [PMID 23602568]; COLEC10 (HPRD) [PMID 16236267]; COPS5 (IntAct/BioGRID) [PMID 21145461]; COPS6 (IntAct/BioGRID) [PMID 21145461]; CPSF6 (BioGRID) [PMID 35831314]; CPSF7 (IntAct/BioGRID) [PMID 32296183]; CRY1 (BioGRID) [PMID 25756610]; CSDE1 (BioGRID) [PMID 35831314]; CSE1L (BioGRID) [PMID 26344197]; CSNK2A2 (BioGRID) [PMID 35271311]; CTBP1 (IntAct) [PMID 31041561]; CTPS2 (BioGRID) [PMID 35831314].
HNRNPF interacts with CTTN (IntAct) [PMID 28877994]; CUL1 (IntAct/BioGRID) [PMID 21145461]; CUL2 (IntAct/BioGRID) [PMID 21145461]; CUL3 (IntAct/BioGRID) [PMID 21145461, 35563538]; CUL4A (IntAct/BioGRID) [PMID 21145461]; CUL4B (IntAct/BioGRID) [PMID 21145461]; CUL5 (IntAct/BioGRID) [PMID 21145461]; CUL7 (BioGRID) [PMID 24711643]; CYLD (BioGRID) [PMID 27591049]; DCUN1D1 (IntAct/BioGRID) [PMID 21145461]; DDB1 (BioGRID) [PMID 35831314]; DDRGK1 (BioGRID) [PMID 32160526, 32807901]; DDX41 (IntAct) [PMID 25920683]; DDX5 (BioGRID) [PMID 22939629, 26344197]; DHPS (BioGRID) [PMID 22863883]; DHX15 (BioGRID) [PMID 22939629, 35831314]; DHX9 (BioGRID) [PMID 22939629, 35271311]; DIMT1 (BioGRID) [PMID 27684187]; DNAAF5 (BioGRID) [PMID 22863883]; DPP9 (IntAct/BioGRID) [PMID 28514442]; DPY30 (DIP) [PMID 23995757]; DSCAM (IntAct) [PMID 35914814]; DSP (BioGRID) [PMID 35831314]; DTX2 (BioGRID) [PMID 35198878]; DUX4 (IntAct/BioGRID) [PMID 26816005].
HNRNPF interacts with DYNC1H1 (BioGRID) [PMID 35831314]; DYNC1I2 (BioGRID) [PMID 35831314]; DZIP3 (IntAct/BioGRID) [PMID 25416956, 32296183]; ECD (BioGRID) [PMID 29706618]; ECT2 (BioGRID) [PMID 31586073]; EDF1 (BioGRID) [PMID 26344197]; EED (BioGRID) [PMID 24457600]; EEF1A1 (BioGRID) [PMID 35831314]; EEF1A2 (BioGRID) [PMID 35831314]; EFTUD2 (BioGRID) [PMID 28515276]; EGFR (IntAct) [PMID 15657067]; EIF3A (BioGRID) [PMID 22939629]; EIF4A3 (IntAct/BioGRID) [PMID 23084401]; EIF4ENIF1 (IntAct/BioGRID) [PMID 25416956]; EIF4G1 (BioGRID) [PMID 35831314]; ELAC2 (BioGRID) [PMID 26344197]; ELAVL1 (BioGRID) [PMID 19322201, 29395067]; EMC4 (BioGRID) [PMID 27342126]; EP300 (BioGRID) [PMID 33742100]; ERBB3 (BioGRID) [PMID 24189400]; ERG (BioGRID) [PMID 24591637]; ESR1 (IntAct/BioGRID) [PMID 21182205]; ESRRB (BioGRID) [PMID 24189400]; EWSR1 (BioGRID) [PMID 29884807]; EZH2 (BioGRID) [PMID 36517590].
HNRNPF interacts with FAF1 (BioGRID) [PMID 28443643]; FAM86C1P (IntAct/BioGRID) [PMID 32296183]; FANCD2 (BioGRID) [PMID 31180492]; FBP1 (BioGRID) [PMID 32041737]; FBXO25 (BioGRID) [PMID 20473970]; FBXO43 (BioGRID) [PMID 34645483]; FBXO6 (BioGRID) [PMID 22268729]; FBXO7 (BioGRID) [PMID 27503909]; FBXW11 (BioGRID) [PMID 25515538]; FBXW7 (BioGRID) [PMID 33658012]; FN1 (IntAct/BioGRID) [PMID 19738201]; FNDC3A (BioGRID) [PMID 32963011]; FOLR1 (BioGRID) [PMID 34185411]; FOXO1 (BioGRID) [PMID 36964488]; FUS (BioGRID) [PMID 25192599, 29884807]; FZR1 (BioGRID) [PMID 33306668]; GABARAP (IntAct) [PMID 20562859]; GABARAPL1 (IntAct) [PMID 20562859]; GABARAPL2 (IntAct) [PMID 20562859]; GABRA1 (BioGRID) [PMID 36030824]; GAN (BioGRID) [PMID 26460568]; GATA4 (BioGRID) [PMID 35182466]; GLDC (BioGRID) [PMID 34244482]; GOLGA4 (BioGRID) [PMID 35831314]; GRB2 (IntAct) [PMID 12577067].
HNRNPF interacts with GSPT1 (BioGRID) [PMID 35831314]; H3C13 (BioGRID) [PMID 29104064]; H3C14 (BioGRID) [PMID 29104064]; H3C15 (BioGRID) [PMID 29104064]; H4C1 (BioGRID) [PMID 30804502]; H4C11 (BioGRID) [PMID 30804502]; H4C12 (BioGRID) [PMID 30804502]; H4C13 (BioGRID) [PMID 30804502]; H4C14 (BioGRID) [PMID 30804502]; H4C15 (BioGRID) [PMID 30804502]; H4C16 (BioGRID) [PMID 30804502]; H4C2 (BioGRID) [PMID 30804502]; H4C3 (BioGRID) [PMID 30804502]; H4C4 (BioGRID) [PMID 30804502]; H4C5 (BioGRID) [PMID 30804502]; H4C6 (BioGRID) [PMID 30804502]; H4C8 (BioGRID) [PMID 30804502]; H4C9 (BioGRID) [PMID 30804502]; HARS1 (BioGRID) [PMID 26344197]; HCFC1 (DIP) [PMID 23995757]; HDAC5 (BioGRID) [PMID 21081666]; HDAC6 (BioGRID) [PMID 35676659]; HEXIM1 (BioGRID) [PMID 29845934]; HIF1A (BioGRID) [PMID 27320910]; HNRNPA0 (IntAct/BioGRID) [PMID 22365833, 22939629].
HNRNPF interacts with HNRNPA1 (BioGRID) [PMID 22446626, 25324306, 26344197, 34079125]; HNRNPA1L2 (BioGRID) [PMID 26344197]; HNRNPA2B1 (BioGRID) [PMID 26344197, 35831314]; HNRNPA3 (BioGRID) [PMID 26344197]; HNRNPD (IntAct/BioGRID) [PMID 22365833, 22939629, 26318153, 35831314]; HNRNPDL (BioGRID) [PMID 22939629, 35831314]; HNRNPH1 (IntAct/BioGRID/HPRD) [PMID 9858532, 11003644, 22939629, 32296183, 34582376, 35271311 and 1 more]; HNRNPH2 (IntAct/BioGRID) [PMID 26496610, 32938453]; HNRNPH3 (IntAct/BioGRID) [PMID 22365833, 22939629]; HNRNPK (BioGRID) [PMID 22939629]; HNRNPL (BioGRID) [PMID 28611215, 35831314]; HNRNPM (IntAct/BioGRID) [PMID 22939629, 25416956, 32296183]; HNRNPR (BioGRID) [PMID 22939629]; HNRNPUL1 (IntAct/BioGRID) [PMID 22365833, 22939629, 25416956, 29892012]; HSD17B8 (IntAct/BioGRID) [PMID 28514442, 33961781]; HSFY1 (IntAct/BioGRID) [PMID 25416956]; HSFY2 (IntAct/BioGRID) [PMID 25416956]; HSPA1A (BioGRID) [PMID 35831314]; HSPA1B (BioGRID) [PMID 35831314]; HSPA5 (BioGRID) [PMID 22939629, 35831314]; HSPA7 (BioGRID) [PMID 35831314]; HSPA8 (BioGRID) [PMID 32687490, 35831314]; HSPA9 (BioGRID) [PMID 35831314]; HSPB1 (IntAct/BioGRID) [PMID 25277244, 35831314]; HSPH1 (BioGRID) [PMID 35831314].
HNRNPF interacts with HTRA3 (IntAct) [PMID 29477555]; HYPK (BioGRID) [PMID 32296183]; IFI16 (BioGRID) [PMID 31665637]; IKZF3 (IntAct/BioGRID) [PMID 25416956]; ILK (IntAct/BioGRID) [PMID 25852190]; IMPDH2 (BioGRID) [PMID 35831314]; INCA1 (IntAct/BioGRID) [PMID 32296183]; IPO5 (BioGRID) [PMID 35831314]; IQCB1 (IntAct/BioGRID) [PMID 21565611]; IQCE (IntAct/BioGRID) [PMID 32296183]; IQGAP1 (BioGRID) [PMID 35831314]; IRAK1 (IntAct/BioGRID) [PMID 25852190]; ISG15 (BioGRID) [PMID 33024031]; ITFG1 (BioGRID) [PMID 25437307]; ITGA4 (BioGRID) [PMID 22623428]; IVNS1ABP (BioGRID) [PMID 23825951]; JUN (IntAct) [PMID 25609649]; KAT5 (IntAct) [PMID 32814053]; KAT6A (BioGRID) [PMID 36180891]; KCND3 (BioGRID) [PMID 17725712]; KDF1 (BioGRID) [PMID 32239614]; KHSRP (IntAct/DIP) [PMID 17437629, 23995757]; KIF14 (BioGRID) [PMID 31586073]; KIF20A (BioGRID) [PMID 31586073]; KIF23 (BioGRID) [PMID 31586073].
HNRNPF interacts with KIF5B (BioGRID) [PMID 35831314]; KLC1 (BioGRID) [PMID 35831314]; KLF1 (IntAct/BioGRID) [PMID 32296183]; KLF15 (IntAct/BioGRID) [PMID 32296183]; KMT2B (IntAct/DIP) [PMID 23995757]; KPRP (IntAct/BioGRID) [PMID 32296183]; KRAS (BioGRID) [PMID 27684187]; KRT75 (IntAct/BioGRID) [PMID 32296183]; KRTAP7-1 (IntAct/BioGRID) [PMID 32296183]; LARP1 (BioGRID) [PMID 35831314]; LARP7 (BioGRID) [PMID 26725010, 29845934]; LASP1 (IntAct/BioGRID) [PMID 32296183]; LIN28A (IntAct) [PMID 34816099]; LINC01554 (BioGRID) [PMID 30809309]; LMO3 (IntAct) [PMID 32814053]; LNX1 (IntAct/BioGRID) [PMID 32296183]; LOXL2 (IntAct) [PMID 31911079]; LRPPRC (BioGRID) [PMID 35831314]; LRRC31 (BioGRID) [PMID 33005030]; LRRK2 (IntAct) [PMID 31046837]; MAGOH (IntAct/BioGRID) [PMID 23084401]; MALAT1 (BioGRID) [PMID 28973437]; MAP1B (DIP) [PMID 23995757]; MAP1LC3A (IntAct) [PMID 20562859]; MAP1LC3B (IntAct) [PMID 20562859].
HNRNPF interacts with MAP3K14 (IntAct/BioGRID) [PMID 31980649]; MAP4 (BioGRID) [PMID 22863883, 35831314]; MAPT (IntAct) [PMID 35063084]; MATR3 (IntAct/BioGRID) [PMID 26496610, 29511296, 29884807]; MAU2 (BioGRID) [PMID 31010829]; MBNL1 (BioGRID) [PMID 21900255]; MCM2 (BioGRID) [PMID 25963833]; MCM3 (BioGRID) [PMID 26344197]; MECOM (BioGRID) [PMID 23858473, 30462309]; MEN1 (DIP) [PMID 23995757]; MEPCE (BioGRID) [PMID 29845934]; METTL14 (IntAct/BioGRID) [PMID 29507755]; METTL3 (IntAct/BioGRID) [PMID 29507755]; MINDY4 (BioGRID) [PMID 29795372]; MIR1-1 (BioGRID) [PMID 28431233]; MIR1-2 (BioGRID) [PMID 28431233]; MIR106A (BioGRID) [PMID 28431233]; MIR106B (BioGRID) [PMID 28431233]; MIR107 (BioGRID) [PMID 28431233]; MIR10B (BioGRID) [PMID 28431233]; MIR122 (BioGRID) [PMID 28431233]; MIR128-1 (BioGRID) [PMID 28431233]; MIR128-2 (BioGRID) [PMID 28431233]; MIR138-1 (BioGRID) [PMID 28431233]; MIR138-2 (BioGRID) [PMID 28431233].
HNRNPF interacts with MIR140 (BioGRID) [PMID 28431233]; MIR141 (BioGRID) [PMID 28431233]; MIR143 (BioGRID) [PMID 28431233]; MIR145 (BioGRID) [PMID 28431233]; MIR155 (BioGRID) [PMID 28431233]; MIR15A (BioGRID) [PMID 28431233]; MIR15B (BioGRID) [PMID 28431233]; MIR16-1 (BioGRID) [PMID 28431233]; MIR16-2 (BioGRID) [PMID 28431233]; MIR17 (BioGRID) [PMID 28431233]; MIR18A (BioGRID) [PMID 28431233]; MIR18B (BioGRID) [PMID 28431233]; MIR199A1 (BioGRID) [PMID 28431233]; MIR199A2 (BioGRID) [PMID 28431233]; MIR19A (BioGRID) [PMID 28431233]; MIR19B1 (BioGRID) [PMID 28431233]; MIR19B2 (BioGRID) [PMID 28431233]; MIR200A (BioGRID) [PMID 28431233]; MIR200B (BioGRID) [PMID 28431233]; MIR200C (BioGRID) [PMID 28431233]; MIR205 (BioGRID) [PMID 28431233]; MIR206 (BioGRID) [PMID 28431233]; MIR20A (BioGRID) [PMID 28431233]; MIR20B (BioGRID) [PMID 28431233]; MIR21 (BioGRID) [PMID 28431233].
HNRNPF interacts with MIR214 (BioGRID) [PMID 28431233]; MIR221 (BioGRID) [PMID 28431233]; MIR222 (BioGRID) [PMID 28431233]; MIR25 (BioGRID) [PMID 28431233]; MIR29A (BioGRID) [PMID 28431233]; MIR29B1 (BioGRID) [PMID 28431233]; MIR29B2 (BioGRID) [PMID 28431233]; MIR29C (BioGRID) [PMID 28431233]; MIR31 (BioGRID) [PMID 28431233]; MIR34A (BioGRID) [PMID 28431233]; MIR34B (BioGRID) [PMID 28431233]; MIR34C (BioGRID) [PMID 28431233]; MIR363 (BioGRID) [PMID 28431233]; MIR429 (BioGRID) [PMID 28431233]; MIR451A (BioGRID) [PMID 28431233]; MIR7-2 (BioGRID) [PMID 28431233]; MIR7-3 (BioGRID) [PMID 28431233]; MIR9-1 (BioGRID) [PMID 28431233]; MIR9-2 (BioGRID) [PMID 28431233]; MIR9-3 (BioGRID) [PMID 28431233]; MIR92A1 (BioGRID) [PMID 28431233]; MIR92A2 (BioGRID) [PMID 28431233]; MIR93 (BioGRID) [PMID 28431233]; MIR98 (BioGRID) [PMID 28431233]; MIRLET7A1 (BioGRID) [PMID 28431233].
HNRNPF interacts with MIRLET7A2 (BioGRID) [PMID 28431233]; MIRLET7A3 (BioGRID) [PMID 28431233]; MIRLET7B (BioGRID) [PMID 28431233]; MIRLET7C (BioGRID) [PMID 28431233]; MIRLET7D (BioGRID) [PMID 28431233]; MIRLET7E (BioGRID) [PMID 28431233]; MIRLET7F1 (BioGRID) [PMID 28431233]; MIRLET7F2 (BioGRID) [PMID 28431233]; MIRLET7G (BioGRID) [PMID 28431233]; MIRLET7I (BioGRID) [PMID 28431233]; MOGS (BioGRID) [PMID 22939629]; MOSPD2 (IntAct) [PMID 29858488]; MRPL17 (IntAct/BioGRID) [PMID 32296183]; MSI1 (IntAct/BioGRID) [PMID 32296183]; MTHFD1 (BioGRID) [PMID 35831314]; MYC (IntAct/BioGRID) [PMID 17314511, 29467282, 35013218, 36424410]; MYCN (BioGRID) [PMID 35013218]; NAA40 (BioGRID) [PMID 33916271]; NAPA (IntAct/BioGRID) [PMID 28877994, 35831314]; NAPG (IntAct) [PMID 28877994]; NCBP1 (IntAct/BioGRID/HPRD) [PMID 9111328, 32960270, 35831314]; NCBP2 (IntAct/BioGRID/HPRD) [PMID 9111328, 32960270]; NCBP3 (IntAct) [PMID 32960270]; NCSTN (BioGRID) [PMID 26344197]; NDN (IntAct/BioGRID) [PMID 32529326].
HNRNPF interacts with NDRG1 (IntAct/BioGRID/HPRD) [PMID 17220478]; NDUFAF4 (BioGRID) [PMID 22939629]; NEDD1 (BioGRID) [PMID 23443559]; NEDD8 (IntAct/BioGRID) [PMID 21145461]; NEIL3 (BioGRID) [PMID 31980815]; NEK2 (BioGRID) [PMID 29863498]; NEK4 (IntAct/BioGRID) [PMID 25798074]; NFKB1 (BioGRID) [PMID 35831314]; NFKBID (IntAct/BioGRID) [PMID 32296183]; NFX1 (BioGRID) [PMID 31059266]; NHLRC2 (BioGRID) [PMID 31594818]; NLRP7 (BioGRID) [PMID 33838681]; NOL11 (BioGRID) [PMID 22939629]; NOS2 (BioGRID) [PMID 23438482]; NR2C2 (BioGRID) [PMID 30463901]; NR5A1 (IntAct) [PMID 24635384]; NTRK1 (BioGRID) [PMID 25921289]; NUDT16L1 (IntAct/BioGRID) [PMID 32296183]; NUP35 (BioGRID) [PMID 32344865]; NUPR1 (BioGRID) [PMID 32780723]; OBSL1 (BioGRID) [PMID 24711643]; OGA (BioGRID) [PMID 35831314]; OGT (BioGRID) [PMID 32994395]; OSGEP (BioGRID) [PMID 22863883]; OTUB1 (BioGRID) [PMID 35831314].
HNRNPF interacts with OTUB2 (BioGRID) [PMID 30662561]; PABPC1 (BioGRID) [PMID 35831314]; PAGE4 (BioGRID) [PMID 32698014]; PAK4 (IntAct) [PMID 29100370]; PARD6B (BioGRID) [PMID 35831314]; PATZ1 (IntAct/BioGRID) [PMID 32296183]; PBK (BioGRID) [PMID 35831314]; PCBP1 (BioGRID) [PMID 35102251]; PCGF1 (IntAct/BioGRID) [PMID 27505670]; PCNA (IntAct) [PMID 26030842]; PDCD10 (BioGRID) [PMID 26344197]; PDLIM7 (IntAct/BioGRID) [PMID 32296183]; PECR (IntAct/BioGRID) [PMID 28514442, 33961781]; PEX3 (BioGRID) [PMID 22939629]; PGR (IntAct) [PMID 33846359]; PHB1 (BioGRID) [PMID 27025967]; PHGDH (IntAct) [PMID 28877994]; PIH1D1 (BioGRID) [PMID 28515276]; PLEKHA4 (BioGRID) [PMID 31091453]; PLEKHA7 (IntAct) [PMID 28877994]; PLK1 (BioGRID) [PMID 26291670]; PLP2 (BioGRID) [PMID 22939629]; PLS3 (IntAct/BioGRID) [PMID 32938453, 35831314]; POLR2A (HPRD) [PMID 10620016]; PPIA (IntAct) [PMID 32814053].
HNRNPF interacts with PPIE (BioGRID) [PMID 27684187]; PPME1 (BioGRID) [PMID 22863883]; PPP1CA (BioGRID) [PMID 35831314]; PPP1CB (BioGRID) [PMID 35831314]; PPP1R15A (IntAct) [PMID 29109149]; PPP1R7 (BioGRID) [PMID 22863883]; PPP2R1A (BioGRID) [PMID 35831314]; PPP2R2B (IntAct) [PMID 19156129]; PPT1 (BioGRID) [PMID 26217791]; PRAME (BioGRID) [PMID 22912744]; PRC1 (BioGRID) [PMID 31586073]; PRKCA (IntAct) [PMID 32814053]; PRKD2 (BioGRID) [PMID 30652415]; PRKN (IntAct/BioGRID) [PMID 24244333, 25959826, 35256949, 35509820, 35987950]; PRMT1 (BioGRID) [PMID 34728620]; PROP1 (IntAct/BioGRID) [PMID 32296183]; PRPF40A (BioGRID) [PMID 16055720]; PRPF8 (BioGRID) [PMID 28515276]; PRR22 (BioGRID) [PMID 32296183]; PRR32 (IntAct/BioGRID) [PMID 32296183]; PRR34 (IntAct/BioGRID) [PMID 32296183]; PSIP1 (DIP) [PMID 23995757]; PSMA3 (BioGRID) [PMID 22079093]; PSMA4 (BioGRID) [PMID 35831314]; PSMC5 (BioGRID) [PMID 35831314].
HNRNPF interacts with PSMD1 (BioGRID) [PMID 35831314]; PSMD10 (BioGRID) [PMID 35831314]; PSMD11 (BioGRID) [PMID 35831314]; PSMD12 (BioGRID) [PMID 35831314]; PSMD13 (BioGRID) [PMID 35831314]; PSMD3 (BioGRID) [PMID 35831314]; PSMD4 (BioGRID) [PMID 35831314]; PSMD6 (BioGRID) [PMID 35831314]; PSMD9 (BioGRID) [PMID 22863883]; PSME3 (BioGRID) [PMID 29934401]; PTBP1 (BioGRID/HPRD) [PMID 11003644, 35831314]; PTBP3 (IntAct) [PMID 22575643]; PUF60 (BioGRID) [PMID 26344197]; QRICH2 (DIP) [PMID 23995757]; RAB14 (BioGRID) [PMID 22939629]; RAB21 (BioGRID) [PMID 22939629]; RABGAP1 (BioGRID) [PMID 35831314]; RANBP2 (BioGRID) [PMID 22939629]; RB1CC1 (BioGRID) [PMID 34226595]; RBBP5 (DIP) [PMID 23995757]; RBFOX1 (IntAct/BioGRID/HPRD) [PMID 16713569]; RBFOX2 (IntAct/BioGRID) [PMID 22365833, 25416956, 32296183]; RBM39 (BioGRID) [PMID 28302793]; RBM4 (IntAct/BioGRID) [PMID 22365833]; RBM45 (IntAct/BioGRID) [PMID 26979993].
HNRNPF interacts with RBM47 (BioGRID) [PMID 29395067]; RBM7 (IntAct/BioGRID) [PMID 28514442, 33961781]; RBMX (BioGRID) [PMID 22939629]; RBX1 (BioGRID) [PMID 30349055]; RC3H1 (BioGRID) [PMID 30209976]; RC3H2 (BioGRID) [PMID 30209976]; RCHY1 (BioGRID) [PMID 34091597]; RDX (BioGRID) [PMID 22939629]; RECQL4 (BioGRID) [PMID 29229926]; REL (IntAct/BioGRID) [PMID 32296183]; REST (BioGRID) [PMID 27976729]; RHOT2 (BioGRID) [PMID 22939629]; RIN3 (IntAct/BioGRID) [PMID 32552912]; RIOK1 (BioGRID) [PMID 21081503]; RNF113A (BioGRID) [PMID 35819319]; RNF123 (BioGRID) [PMID 29676528]; RNF20 (BioGRID) [PMID 27557628]; RNF31 (BioGRID) [PMID 27545878]; RNF4 (BioGRID) [PMID 29180619]; RNF43 (BioGRID) [PMID 35676246]; RNF7 (BioGRID) [PMID 35831314]; RNH1 (BioGRID) [PMID 35831314]; RO60 (BioGRID) [PMID 35831314]; RPA1 (BioGRID) [PMID 24332808]; RPA2 (BioGRID) [PMID 24332808, 26344197].
HNRNPF interacts with RPA3 (BioGRID) [PMID 24332808]; RPAP3 (BioGRID) [PMID 35831314]; RPN1 (IntAct) [PMID 28877994]; RPRD1B (IntAct) [PMID 28877994]; RPS20 (BioGRID) [PMID 35831314]; RPSA (IntAct) [PMID 28877994]; RRBP1 (IntAct) [PMID 28877994]; RSPRY1 (IntAct) [PMID 28877994]; RUFY1 (BioGRID) [PMID 36282215]; RUSC1 (IntAct/BioGRID) [PMID 32296183]; RUVBL2 (BioGRID) [PMID 35831314]; S100A2 (BioGRID) [PMID 35831314]; SAFB (IntAct/BioGRID) [PMID 28877994, 35831314]; SDC4 (IntAct) [PMID 28877994]; SEC13 (IntAct) [PMID 28877994]; SEC23A (IntAct) [PMID 28877994]; SEC23B (IntAct) [PMID 28877994]; SEC23IP (BioGRID) [PMID 35831314]; SEC24C (IntAct) [PMID 28877994]; SEH1L (IntAct) [PMID 28877994]; SEMA7A (IntAct) [PMID 28877994]; SEPHS1 (IntAct) [PMID 28877994]; SEPTIN2 (IntAct) [PMID 28877994]; SEPTIN7 (IntAct) [PMID 28877994]; SERPINH1 (IntAct) [PMID 28877994].
HNRNPF interacts with SET (IntAct) [PMID 28877994]; SETD1A (IntAct) [PMID 28877994]; SETDB1 (IntAct) [PMID 32814053]; SF1 (IntAct/BioGRID) [PMID 22365833, 28877994]; SF3B2 (BioGRID) [PMID 35831314]; SF3B4 (IntAct/BioGRID) [PMID 22365833]; SFPQ (IntAct) [PMID 28877994]; SGF29 (IntAct) [PMID 28877994]; SGTA (IntAct) [PMID 28877994]; SH3GL1 (IntAct) [PMID 28877994]; SH3KBP1 (IntAct) [PMID 28877994]; SHKBP1 (IntAct) [PMID 28877994]; SIPA1L3 (IntAct) [PMID 28877994]; SIRT6 (BioGRID) [PMID 34244565]; SIRT7 (BioGRID) [PMID 22586326]; SLAIN1 (IntAct/BioGRID) [PMID 32296183]; SLBP (IntAct) [PMID 28877994]; SLFN11 (BioGRID) [PMID 33536335]; SLK (BioGRID) [PMID 35831314]; SMN1 (IntAct) [PMID 28877994, 32938453]; SMN2 (IntAct) [PMID 28877994, 32938453]; SMS (BioGRID) [PMID 35831314]; SMTN (IntAct) [PMID 28877994]; SMUG1 (IntAct/BioGRID) [PMID 32296183]; SMURF1 (BioGRID) [PMID 23184937, 34662580].
HNRNPF interacts with SNAI1 (BioGRID) [PMID 29331416]; SNCA (BioGRID) [PMID 36634849]; SNIP1 (BioGRID) [PMID 30404004]; SNRNP70 (IntAct/BioGRID) [PMID 28877994, 29802200]; SNRPC (IntAct/BioGRID) [PMID 22365833]; SNRPD2 (BioGRID) [PMID 35831314]; SNTB2 (BioGRID) [PMID 33961781]; SNW1 (IntAct/BioGRID) [PMID 20467437, 28877994]; SNX9 (IntAct) [PMID 28877994]; SORBS1 (IntAct) [PMID 28877994]; SORBS2 (IntAct) [PMID 28877994]; SORBS3 (IntAct/BioGRID) [PMID 32296183]; SOX2 (BioGRID) [PMID 34732716]; SPAG9 (BioGRID) [PMID 35831314]; SPATA8 (IntAct/BioGRID) [PMID 32296183]; SPINT1 (IntAct) [PMID 28877994]; SPRTN (BioGRID) [PMID 33567341]; SPTAN1 (IntAct) [PMID 28877994]; SPTBN1 (IntAct) [PMID 28877994]; SQSTM1 (IntAct) [PMID 28877994]; SRC (IntAct) [PMID 28877994]; SRRM2 (IntAct/BioGRID) [PMID 16159877, 28877994]; SRRT (IntAct) [PMID 28877994]; SRSF1 (BioGRID) [PMID 22939629]; SRSF3 (BioGRID) [PMID 35831314].
HNRNPF interacts with SRSF7 (BioGRID) [PMID 22939629]; SRSF9 (BioGRID) [PMID 35831314]; SSR1 (IntAct) [PMID 28877994]; STAU1 (BioGRID) [PMID 23125841]; STIP1 (BioGRID) [PMID 33239621, 35831314]; STN1 (IntAct/BioGRID) [PMID 28514442]; STOML2 (IntAct) [PMID 28877994]; STON2 (IntAct) [PMID 28877994]; STRAP (BioGRID) [PMID 35831314]; SUMO2 (BioGRID) [PMID 19394292]; SUPT5H (IntAct/BioGRID) [PMID 28514442]; SUPV3L1 (IntAct/BioGRID) [PMID 28514442]; TADA2A (BioGRID) [PMID 20508642]; TBX5 (BioGRID) [PMID 35182466]; TENT5B (IntAct/BioGRID) [PMID 32296183]; TFG (IntAct/BioGRID) [PMID 25416956]; TGM2 (BioGRID) [PMID 21988832]; TGM7 (IntAct/BioGRID) [PMID 32296183]; TIE1 (IntAct/BioGRID) [PMID 30021884]; TLE5 (IntAct/BioGRID) [PMID 25416956, 32296183]; TMPO (BioGRID) [PMID 28902428]; TNF (BioGRID) [PMID 27545878]; TNIK (IntAct) [PMID 31413325]; TNIP2 (BioGRID) [PMID 27609421]; TOB1 (IntAct) [PMID 18377426].
HNRNPF interacts with TOE1 (IntAct/BioGRID) [PMID 22365833]; TP53 (BioGRID) [PMID 23443559]; TRIB3 (IntAct/BioGRID) [PMID 32296183]; TRIM14 (IntAct/BioGRID) [PMID 32296183]; TRIM16 (BioGRID) [PMID 35831314]; TRIM25 (IntAct/BioGRID) [PMID 22810585, 29117863]; TRIM28 (BioGRID) [PMID 25882849, 29955894, 35831314]; TRIM31 (BioGRID) [PMID 34650049]; TRIM50 (BioGRID) [PMID 28431233]; TRIM67 (BioGRID) [PMID 36215168]; TSN (BioGRID) [PMID 35831314]; TSNAX (BioGRID) [PMID 35831314]; TTN (IntAct/BioGRID) [PMID 30021884]; TUBA1A (BioGRID) [PMID 35831314]; TWF1 (BioGRID) [PMID 26344197]; TXNL4A (BioGRID/HPRD) [PMID 11054566]; U2AF2 (BioGRID) [PMID 22939629, 26641092, 35831314]; UBASH3B (BioGRID) [PMID 24189400]; UBC (BioGRID) [PMID 16196087]; UBE2M (BioGRID) [PMID 28581483]; UBL4A (BioGRID) [PMID 23246001]; UCHL5 (BioGRID) [PMID 35831314]; UFL1 (BioGRID) [PMID 32807901]; UNKL (IntAct/BioGRID) [PMID 32296183]; USE1 (IntAct) [PMID 19369418].
HNRNPF interacts with USP11 (BioGRID) [PMID 33567341]; USP54 (IntAct/BioGRID) [PMID 32296183]; USP7 (BioGRID) [PMID 26344197]; VAV2 (IntAct/BioGRID) [PMID 18654987]; VCAM1 (IntAct/BioGRID) [PMID 19738201, 22623428]; VGLL1 (IntAct/BioGRID) [PMID 32296183]; VIM (BioGRID) [PMID 35831314]; VIRMA (BioGRID) [PMID 29507755]; VPS37C (IntAct/BioGRID) [PMID 32296183]; VRK1 (BioGRID) [PMID 28927264]; WDR5 (DIP/BioGRID) [PMID 23995757, 33022573, 35831314]; WDR77 (DIP/BioGRID) [PMID 23995757, 28977470]; WWOX (BioGRID) [PMID 24550385]; WWP2 (BioGRID) [PMID 25071155, 31048545]; YAP1 (BioGRID) [PMID 25796446]; YBX1 (IntAct) [PMID 25497084]; YWHAG (IntAct) [PMID 32814053]; YWHAQ (BioGRID) [PMID 15161933, 35831314]; YWHAZ (IntAct) [PMID 15161933]; ZBTB2 (BioGRID) [PMID 33301849]; ZBTB32 (IntAct/BioGRID) [PMID 32296183]; ZC3H18 (BioGRID) [PMID 29298432]; ZCCHC8 (IntAct/BioGRID) [PMID 28514442]; ZEB1 (BioGRID) [PMID 34462429]; ZFP91 (BioGRID) [PMID 29706618].
HNRNPF interacts with ZMPSTE24 (BioGRID) [PMID 22939629]; ZNF346 (BioGRID) [PMID 33961781]; ZNF581 (IntAct/BioGRID) [PMID 32296183]; ZNF689 (BioGRID/HPRD) [PMID 16568080]; ZNF746 (BioGRID) [PMID 25315684]; ZNF764 (IntAct/BioGRID) [PMID 32296183]; ZPR1 (BioGRID) [PMID 22863883]; ZRANB1 (BioGRID) [PMID 35944360]; ZWINT (IntAct/BioGRID) [PMID 20360068].
HNRNPF is in a complex with ALYREF (CORUM) [PMID 11991638]; AQR (CORUM) [PMID 11991638]; CACTIN (CORUM) [PMID 11991638]; CDC40 (CORUM) [PMID 11991638]; CDC5L (CORUM) [PMID 11991638]; CRNKL1 (CORUM) [PMID 11991638]; CWC15 (CORUM) [PMID 11991638]; CWC22 (CORUM) [PMID 11991638]; CWC27 (CORUM) [PMID 11991638]; DDX23 (CORUM) [PMID 11991638]; DDX41 (CORUM) [PMID 11991638]; DDX5 (CORUM) [PMID 11991638]; DHX35 (CORUM) [PMID 11991638]; DHX38 (CORUM) [PMID 11991638]; DHX8 (CORUM) [PMID 11991638]; EFTUD2 (CORUM) [PMID 11991638]; EIF4A3 (CORUM) [PMID 11991638]; ESS2 (CORUM) [PMID 11991638]; FRG1 (CORUM) [PMID 11991638]; GPATCH1 (CORUM) [PMID 11991638]; HNRNPA1 (CORUM) [PMID 11991638]; HNRNPA2B1 (CORUM) [PMID 11991638]; HNRNPA3 (CORUM) [PMID 11991638]; HNRNPC (CORUM) [PMID 11991638]; HNRNPH1 (CORUM) [PMID 9858532, 11003644, 11991638].
HNRNPF is in a complex with HNRNPK (CORUM) [PMID 11991638]; HNRNPM (CORUM) [PMID 11991638]; HNRNPR (CORUM) [PMID 11991638]; HNRNPU (CORUM) [PMID 11991638]; ISY1 (CORUM) [PMID 11991638]; LSM2 (CORUM) [PMID 11991638]; LSM3 (CORUM) [PMID 11991638]; MAGOH (CORUM) [PMID 11991638]; MTREX (CORUM) [PMID 11991638]; PABPC1 (CORUM) [PMID 11991638]; PLRG1 (CORUM) [PMID 11991638]; PNN (CORUM) [PMID 11991638]; PPIE (CORUM) [PMID 11991638]; PPIL1 (CORUM) [PMID 11991638]; PPIL3 (CORUM) [PMID 11991638]; PPWD1 (CORUM) [PMID 11991638]; PRP4K (CORUM) [PMID 11991638]; PRPF19 (CORUM) [PMID 11991638]; PRPF6 (CORUM) [PMID 11991638]; PRPF8 (CORUM) [PMID 11991638]; PTBP1 (CORUM) [PMID 11003644]; PTBP2 (CORUM) [PMID 11003644]; RALY (CORUM) [PMID 11991638]; RBM22 (CORUM) [PMID 11991638]; RBM8A (CORUM) [PMID 11991638].
HNRNPF is in a complex with RBMX (CORUM) [PMID 11991638]; SART1 (CORUM) [PMID 11991638]; SF3A1 (CORUM) [PMID 11991638]; SF3A2 (CORUM) [PMID 11991638]; SF3A3 (CORUM) [PMID 11991638]; SF3B1 (CORUM) [PMID 11991638]; SF3B2 (CORUM) [PMID 11991638]; SF3B3 (CORUM) [PMID 11991638]; SLU7 (CORUM) [PMID 11991638]; SNRNP200 (CORUM) [PMID 11991638]; SNRNP40 (CORUM) [PMID 11991638]; SNRPA1 (CORUM) [PMID 11991638]; SNRPB (CORUM) [PMID 11991638]; SNRPB2 (CORUM) [PMID 11991638]; SNRPD1 (CORUM) [PMID 11991638]; SNRPD2 (CORUM) [PMID 11991638]; SNRPD3 (CORUM) [PMID 11991638]; SNRPE (CORUM) [PMID 11991638]; SNRPF (CORUM) [PMID 11991638]; SNRPG (CORUM) [PMID 11991638]; SNW1 (CORUM) [PMID 11991638]; SRRM1 (CORUM) [PMID 11991638]; SRRM2 (CORUM) [PMID 11991638]; SRSF1 (CORUM) [PMID 11991638]; SYF2 (CORUM) [PMID 11991638].
HNRNPF is in a complex with SYNCRIP (CORUM) [PMID 11991638]; TFIP11 (CORUM) [PMID 11991638]; U2AF1 (CORUM) [PMID 11991638]; WDR83 (CORUM) [PMID 11991638]; XAB2 (CORUM) [PMID 11991638]; ZCCHC8 (CORUM) [PMID 11991638].